Lymphedema
Homo sapiens, Enrichr library Jensen DISEASES

Set type: genes associated with a disease
Resource: http://diseases.jensenlab.org/

Genes (25):
ALB, APOLD1, C16orf95, CCBE1, CPXM1, FLT4, FOXC2, GATA2, GJA4, GJC2, HBA1, HMGA2, IKBKG, ITGA9, KIF11, LYVE1, NRP2, PALS1, PDPN, PROX1, RASA1, SCRT1, SOX18, VEGFA, VEGFC
